# regulation of establishment of endothelial barrier

Organism: Homo sapiens
Source: Harmonizome dataset GO Biological Process Annotations 2023
Set type: biological process
Association: gene-biological process associations from curated gene annotations
Measurement: association by literature curation

Any process that modulates the frequency, rate or extent of establishment of endothelial barrier. (Gene Ontology, GO_1903140)

Genes (17):
S1PR3, ADD1, PROC, ROCK1, IL1B, S1PR2, TNF, CDH5, VCL, F11R, IKBKB, ROCK2, CLDN5, ZDHHC21, TNFRSF1A, VEGFA, PPP1R12A

Link: http://amigo.geneontology.org/amigo/term/GO_1903140
